Organism: Mus musculus
Source: Gene Ontology annotations
Aspect: biological process
Evidence codes: IDA direct assay; IEA electronic annotation; IMP mutant phenotype; ISO sequence orthology

Genes annotated directly (20):
- Abcc9 (ATP-binding cassette, sub-family C member 9): acts upstream of or within, IMP PMID:19675276
- Anxa2 (annexin A2): acts upstream of or within, IMP PMID:24357721
- Ark2n (arkadia (RNF111) N-terminal like PKA signaling regulator 2N): acts upstream of or within, IMP PMID:35882232
- Atp1a3 (ATPase, Na+/K+ transporting, alpha 3 polypeptide): acts upstream of or within, IMP PMID:24342563
- Bloc1s6 (biogenesis of lysosomal organelles complex-1, subunit 6, pallidin): acts upstream of or within, IMP PMID:19381131 | involved in, IMP PMID:19381131
- Col6a1 (collagen, type VI, alpha 1): acts upstream of or within, IMP PMID:24357721
- Cry1 (cryptochrome circadian regulator 1): involved in, IMP PMID:28683290; IEA
- Cry2 (cryptochrome circadian regulator 2): involved in, IMP PMID:28683290; IEA
- Filip1l (filamin A interacting protein 1-like): acts upstream of or within, IMP PMID:38232727
- Fkrp (fukutin related protein): acts upstream of or within, IMP PMID:28663375; IMP PMID:29625576
- Gcg (glucagon): involved in, IDA PMID:22037645
- Hadh (hydroxyacyl-Coenzyme A dehydrogenase): involved in, ISO; IEA
- Il6 (interleukin 6): involved in, IDA PMID:22037645
- Ostn (osteocrin): acts upstream of or within, IMP PMID:38232727
- Prkaa1 (protein kinase, AMP-activated, alpha 1 catalytic subunit): involved in, ISO; IEA
- Rnf170 (ring finger protein 170): acts upstream of or within, IMP PMID:26433933
- Sco2 (SCO2 cytochrome c oxidase assembly protein): acts upstream of or within, IMP PMID:19837698
- Slc25a25 (solute carrier family 25 (mitochondrial carrier, phosphate carrier), member 25): acts upstream of or within, IMP PMID:21296886
- Smtnl1 (smoothelin-like 1): acts upstream of or within, IMP PMID:18310078
- Sod2 (superoxide dismutase 2, mitochondrial): acts upstream of or within, IMP PMID:15781740 | involved in, IEA

Genes annotated directly: involved in, IEA (37):
Agtr1a, Alad, Angpt2, Bmp6, Bnip1, Cat, Cbl, Ccl2, Cdk1, Cfl1, Col4a2, Creb1, Cyba, Edn1, Fn1, Fos, Gclc, Gclm, Hspa8, Hspd1, Il10, Itgb1, Itgb3, Kdm6b, Kl,
Lep, Mmp2, Oxct1, Oxt, Pck1, Pik3ca, Ppard, Prkdc, Rarres2, Star, Ucp3, Uqcrc1

Genes annotated directly: involved in, ISO (5):
Ntrk1, Slc4a1, Prkaa2, Gpam, Ppargc1a

Further genes annotated to more specific terms (38):
- Mir21a (microRNA 21a)
- Il10ra (interleukin 10 receptor, alpha)
- Mir709 (microRNA 709)
- Dag1 (dystroglycan 1)
- Mir680-1 (microRNA 680-1)
- Mir762 (microRNA 762)
- Capn3 (calpain 3)
- Prkn (parkin RBR E3 ubiquitin protein ligase)
- Slc38a2 (solute carrier family 38, member 2)
- Metrnl (meteorin, glial cell differentiation regulator-like)
- Myog (myogenin)
- Selenon (selenoprotein N)
- Tomm20 (translocase of outer mitochondrial membrane 20)
- Agt (angiotensinogen)
- Perm1 (PPARGC1 and ESRR induced regulator, muscle 1)
- Adsl (adenylosuccinate lyase)
- Slc7a5 (solute carrier family 7 (cationic amino acid transporter, y+ system), member 5)
- Mstn (myostatin)
- Fndc5 (fibronectin type III domain containing 5)
- Hif1a (hypoxia inducible factor 1, alpha subunit)
- Srl (sarcalumenin)
- Mb (myoglobin)
- Prkag3 (protein kinase, AMP-activated, gamma 3 non-catalytic subunit)
- Abcg5 (ATP binding cassette subfamily G member 5)
- Mir680-2 (microRNA 680-2)
- Mir705 (microRNA 705)
- Itga2 (integrin alpha 2)
- Mir680-3 (microRNA 680-3)
- Atp5f1a (ATP synthase F1 subunit alpha)
- Ryr2 (ryanodine receptor 2, cardiac)
- Itga5 (integrin alpha 5 (fibronectin receptor alpha))
- Herc1 (HECT and RLD domain containing E3 ubiquitin protein ligase family member 1)
- Postn (periostin, osteoblast specific factor)
- Myh2 (myosin, heavy polypeptide 2, skeletal muscle, adult)
- Tns2 (tensin 2)
- Lncbate10 (brown adipose tissue enriched long noncoding RNA 10)
- Akt1 (Akt serine/threonine kinase 1)
- Myh4 (myosin, heavy polypeptide 4, skeletal muscle)

GO term: response to activity
Any process that results in a change in state or activity of a cell or an organism (in terms of movement, secretion, enzyme production, gene expression, etc.) as a result of an activity stimulus.
Identifier: GO:0014823
Parent terms: is a response to stimulus
Child terms with annotated genes: response to muscle activity (44)
